Organism: Homo sapiens
Source: Harmonizome dataset COSMIC Cell Line Gene Mutation Profiles
Set type: cell line
Association: gene-cell line associations by mutation of gene in cell line
Measurement: gene mutation by data aggregation

Genes (721):
EVC2, ABTB3, ASH2L, NCKAP5, PER1, BCAM, CCDC141, CRB2, TP53BP1, TMTC1, FAM90A1, AOC3, USP4, TBX15, SOBP, CNOT2, RGS2, MROH2A, SYNE1, GSTA1, ACSBG1, DUOXA2, VWA5A, GJA5, RUFY1,
ZFAT, RAB40A, FAM13B, ATXN7L3, COPG1, ANGEL2, PCDHA7, MAGEC1, SCN4B, ADAMTS10, SANBR, SHTN1, OR52E8, ITK, UNC79, PDZRN4, KLHL15, TEKT2, ABCA13, ZNF502, PREX2, RNF10, ZNF208, BUD23, DNAH17,
CD300A, DNAH11, ADGRL2, ZNF638, CHST11, OR52W1, CDH15, MDGA2, UBR2, TECTA, NMBR, SEMA3C, KMT2C, DOCK6, KRTCAP3, PDE8B, MACROD1, ZNF536, MSH4, HLA-DQB1, PSAT1, CUBN, MTMR12, OS9, UNC13B,
RSPH6A, EDN2, SLC5A4, RTF2, PPEF2, NLRP3, SOX18, GRIN2A, TLE1, RASEF, USP15, EFHC1, DENND5B, DHRS4L2, SLC15A4, KCNK6, DBH, FBXO41, BTN3A3, FMNL2, NCOA6, DUOXA1, OR4C15, RABL6, DNMT3B,
SMARCC2, KSR1, ARHGDIG, BANK1, CLRN1, SMPD1, SQSTM1, HLA-C, PI4K2A, FXYD3, MGAT5, NEB, DAGLA, CASP8AP2, TSPYL2, OR5H1, SCUBE3, IGSF10, OR10G6, LIMCH1, TCHH, ZNF335, NPPA, DOCK9, C1QL1,
PAPPA2, ADGRB3, SEMA3A, DUSP13B, ADAMTSL4, NWD1, TMC6, DCAF12L1, AKAP8L, AUH, FAM90A20, FCHO1, GRK4, DIS3, NETO1, EPB41L4A, MTCL1, IGF2R, TOP2A, RALYL, FAM47A, TBC1D8, NBAS, FRMPD2, ZNF429,
CES3, RYR3, SUPT7L, LRRC71, RBFOX1, IRX1, DNAJB1, CNBD1, DHX8, PAK6, SLC14A1, SCIN, C2CD4B, ADAMTS6, SETDB2, ZNF112, POM121, ZNF257, RIF1, GNLY, NLGN4X, LRBA, FOXN1, LRRIQ4, IRS2,
SEMA4F, CD1B, MIGA1, UPF2, MAP7D2, SLCO5A1, COL6A3, UBQLNL, MN1, ZBTB16, ZFP62, AKAP11, OR51M1, ZNF83, ABCA7, RIMS1, HAUS3, SAMD9L, ZNF423, MACROH2A1, PPAN-P2RY11, WDR90, TOB2, TP53, BMP4,
SLC12A5, EMILIN3, COLGALT2, NDST4, GPAM, KRT71, GPR179, PAX8, VPS26C, KCNK2, MPL, SUPT5H, SNED1, TREML1, SETD6, LDLR, CDKL4, COL5A1, MYOF, ARHGEF33, CCPG1, FAM53A, MUC12, ATP1B1, TAS2R16,
DDX11, TMEM132D, USP54, USH2A, SIAE, NAP1L3, RNF125, CERS2, OR4D2, DCAF15, RIPOR3, CDC42BPB, KCNC4, RBM26, KCNT2, EPPK1, ALOX12, ALDH3B2, WHRN, LRRD1, ZNF608, SEC23B, STK11IP, EDEM2, CABIN1,
MELTF, OLFML3, ACADL, APOBR, PTPRF, NELL2, PTOV1, GSC2, GLE1, JUP, ANK3, DDAH1, ITGA8, FNDC1, MKX, APP, DDX53, CR1, ESPL1, SEMA5B, UGT2B11, NR2F6, PTCD3, ITGA11, XKR3,
FBXO17, SLC41A1, THBS2, DGKB, CFAP70, SIRPB1, PPAN, PRKDC, SLURP1, COL14A1, NOC2L, SHCBP1, MEPE, KIAA1217, PIM1, SLC35F4, EXTL3, MYO1A, LRP1B, BMI1, MCMDC2, TENM2, CCSER2, MORN1, CXADR,
CASZ1, OBSCN, GPATCH8, SETDB1, ASIC4, ANKHD1, NHSL2, COG1, ACAD10, PPCDC, SLIT2, AMOT, ZFHX2, SEZ6, TLCD4, TFAP2D, ITGAX, RPGRIP1L, PICK1, FHAD1, MECOM, VAV2, PLA2G4E, MAP3K12, CDC27,
SCAPER, SMPDL3A, BMPR1B, BRPF3, ISL1, LRIF1, URB1, ULK4, SEC16A, SLCO1B7, OSM, CLCNKB, HGD, ADORA2A, C1QA, NEXMIF, PIK3CG, HKDC1, HLA-E, PARP9, MAN2B1, KNDC1, PRRC2C, ENTREP2, COL6A1,
PAPPA, AHR, ANKHD1-EIF4EBP3, GOT1, DNAH8, PCDHGA3, IFT140, WDFY4, SFT2D1, WWP2, LNP1, CNGA3, HDHD3, MPP4, PPP1R13B, PTK7, GLI2, FBN1, SNIP1, OR10A5, AKAP6, PINX1, P2RX3, CEACAM8, PRKRA,
AGBL3, NALCN, TMEM170A, TRIML2, OR13F1, TRPC5, OGDH, LETMD1, ZNF142, DLGAP2, AP4E1, MYO1D, NR1H4, PBX1, ZNF775, NOTCH2, EYS, HDAC9, ZNF697, TTF2, MUC6, GIPC2, USP38, LILRB1, OR4C12,
ZDHHC13, CPT1A, THAP9, XIRP2, HDAC4, XYLT1, ZNF468, SLC1A3, IL17F, EPS8, DYRK1A, PLEKHG4, HMCN1, ZNF714, CCM2, CDON, BNC1, DIDO1, INTS3, MUC4, PLCH2, PSG3, EHBP1, SLC13A1, ZNF91,
DOCK1, LYPD5, MED22, SBF1, TAS2R60, CBR1, UTP20, PGS1, OR56B4, PARP14, RGL1, ATG4D, RBM17, NUDT6, SIT1, EBF2, NCKAP1, ZNF814, SLF1, UBE4B, CAPRIN1, CC2D1B, KRTAP4-6, JARID2, PROX1,
BIRC8, ZNF600, ANOS1, SESN2, OBSL1, CACNB3, SLC39A2, TAF1L, C6, TMEM141, KRTAP4-11, PDCD6IP, PCDHGC4, OR52E2, PSG1, QSER1, PRKD1, RGS3, DMBT1, DLGAP3, COL9A2, DIAPH1, PRRC2A, TSEN2, DCAF1,
TIMELESS, MC5R, KRABD5, SEMA3B, NEUROG1, FBLN7, TRIM17, EP400, NPC1, CEACAM5, ARHGEF15, ZNF669, C1QTNF2, TMEM187, XDH, NBPF15, RNF103, FAM25A, ST8SIA6, SLC12A6, SLC34A2, RNF213, EFHB, HYDIN, RABEP2,
ZNF804B, MIPOL1, ZMAT4, SIRPA, ZBTB46, PRDM16, KLC3, POLR2L, RIT2, MSH5, INSL4, ZNF831, OR13C8, IFRD1, SYT16, MMD, PDE7B, ZNF737, LRRN3, INTS8, IL12RB2, CUL9, KLKB1, FXR2, MNMIP1,
ABCB6, SMTNL2, MATN2, GSDME, ADGRE2, AVPR1A, VGF, GATAD2A, FANCL, ZNF844, UTP18, CSPP1, SSR3, ZNF324B, DNAH10, BMS1, HEPH, CNDP2, ZNF532, ATP10B, BPNT2, KIAA0586, TONSL, SPIDR, LGR5,
AHNAK, DNAH2, NUP88, PDS5B, MID1, DCAF8L1, AMOTL1, PIK3C2B, ABI3BP, CHGB, UROC1, DNLZ, KRTAP10-3, BIRC3, ZNF540, IL18BP, PLCXD2, KIF19, OR13C4, SVEP1, DNAAF2, RUNX2, DPYD, SIMC1, ATP12A,
B3GNT7, SGSM1, GBA1LP, KCTD19, TTN, YJU2B, MAST2, NLN, ZBTB11, ZSCAN9, LILRB4, GPRASP2, KIAA0513, MAML2, CHL1, DIO3, SMARCA4, SLC16A12, H3C4, SIRAL2, ITPRID2, SLCO4C1, TMEM68, CLEC14A, C2CD3,
MFSD2B, LAMB2, VASN, HABP2, OR6T1, KMT2D, GPC4, ANO8, ANKRD18A, SCML2, ECI2, SARS2, PCDHB10, ZNF426, ZNF385D, ECT2L, DYM, ZNHIT3, ROR1, ZNF679, TMEM127, RANBP2, RPAP1, CEP131, SPIB,
DPY19L4, DNMBP, HSPA8, MYO16, AOAH, PCNT, CALCR, ZNF560, GCNT4, IQSEC1, TRIM21, ABHD14A, KCNK15, AKAP3, PHEX, CLASP2, RALGAPA1, ZNF670, KRTAP20-3, HARS2, TOR1AIP1, MAOA, FAT4, CLCN6, FAM149A,
KLHL4, LCE4A, DOCK2, BMF, SPPL2C, SP7, ELOA2, TRRAP, ZMAT1, SIGLEC5, NOD2, PBLD, PPFIBP2, QTRT2, HAPLN1, PIR, PHLPP2, KALRN, FERD3L, PRUNE2, BBX, MED12L, FBXL14, TMEM132A, RNASE11,
KCNB2, LYNX1, INTS1, PPARGC1B, BBS1, PIEZO2, KLHL6, CREBBP, CDC20B, CABP4, RIMBP2, RPTOR, LAMA1, TRMT2A, GSK3A, MUC16, ESF1, BBC3, XIRP1, ZZZ3, DUS3L, VPS13C, KYNU, MTMR2, CHERP,
ANKH, ELL, HERC3, PAPOLG, INPPL1, GRSF1, NGRN, PRADC1, NAXE, PACS2, PKLR, MYOM2, MYH15, UBE2E2, SETD4, MYH10, CMYA5, PPFIA2, ZNF500, MYO10, ATP6V1E2

Gene set: SU-DHL-1
